GO0030260 entry into host cell
Homo sapiens, miEAA, miRWalk GO mature

microRNAs (24):
hsa-miR-1-3p, hsa-miR-106b-5p, hsa-miR-1226-3p, hsa-miR-1307-3p, hsa-miR-146a-5p, hsa-miR-150-5p, hsa-miR-17-3p, hsa-miR-18a-3p, hsa-miR-18a-5p, hsa-miR-197-3p, hsa-miR-218-5p, hsa-miR-224-5p, hsa-miR-26a-5p, hsa-miR-26b-5p, hsa-miR-30c-1-3p, hsa-miR-31-3p, hsa-miR-3200-3p, hsa-miR-320a-3p, hsa-miR-320b, hsa-miR-324-5p, hsa-miR-342-5p, hsa-miR-423-5p, hsa-miR-455-3p, hsa-miR-760
